Signature: Colon_Sasaki08_30genes
Species: Homo sapiens
Database: GeneSigDB
Description: Table 4. Genes highly expressed in high lymph node metastasis group (incidence > 80%) after orthotopic implantation of colorectal cancer cells onto the cecal walls of mice using Matrigel
Tissue: Colon
Study organism: Human
Platform: CodeLink_UniSet_Human_I_Bioarray
Source paper: PMID 18307535, Table41

Genes (28):
- CHSY1 (chondroitin sulfate synthase 1)
- ECH1 (enoyl-CoA hydratase 1)
- PRELP (proline and arginine rich end leucine rich repeat protein)
- NAPG (NSF attachment protein gamma)
- ST6GAL2 (ST6 beta-galactoside alpha-2,6-sialyltransferase 2)
- KLF13 (KLF transcription factor 13)
- IL19 (interleukin 19)
- TCF25 (TCF25 ribosome quality control complex subunit)
- CHKB (choline kinase beta)
- OCEL1 (occludin/ELL domain containing 1)
- RGP1 (RGP1 partner of RAB6A GEF complex)
- ATP1B1 (ATPase Na+/K+ transporting subunit beta 1)
- AC069214.1
- ZNF581 (zinc finger protein 581)
- DIAPH3 (diaphanous related formin 3)
- GABPB2 (GA binding protein transcription factor subunit beta 2)
- ISL1 (ISL LIM homeobox 1)
- SREBF1 (sterol regulatory element binding transcription factor 1)
- TMED5 (transmembrane p24 trafficking protein 5)
- CRIP1 (cysteine rich protein 1)
- RNF125 (ring finger protein 125)
- C11orf71 (chromosome 11 open reading frame 71)
- TMEM101 (transmembrane protein 101)
- ANKHD1 (ankyrin repeat and KH domain containing 1)
- ATP5F1C (ATP synthase F1 subunit gamma)
- BCL6 (BCL6 transcription repressor)
- USP22 (ubiquitin specific peptidase 22)
- PANK3 (pantothenate kinase 3)
